DCD (Homo sapiens): relations recorded in curated interaction databases

DCD interacts with AAR2 (BioGRID) [PMID 28515276]; ACE2 (BioGRID) [PMID 36057605]; ADGRG2 (HPRD) [PMID 15174051]; ADRA1B (HPRD) [PMID 15174051]; AGA (HPRD) [PMID 15174051]; AGR2 (BioGRID) [PMID 30575818, 31436131]; AHSA1 (BioGRID) [PMID 26693507]; AHSG (HPRD) [PMID 15174051]; AIMP2 (BioGRID) [PMID 35546148]; ALB (IntAct/BioGRID/HPRD) [PMID 15174051]; ALDH3A1 (BioGRID) [PMID 31436131]; AMPD3 (HPRD) [PMID 15174051]; AP1M1 (HPRD) [PMID 15174051]; AP4E1 (HPRD) [PMID 15174051]; APOA1 (HPRD) [PMID 15174051]; APOA2 (HPRD) [PMID 15174051]; APOA4 (HPRD) [PMID 15174051]; APOC1 (HPRD) [PMID 15174051]; APOC2 (HPRD) [PMID 15174051]; APOC3 (BioGRID/HPRD) [PMID 15174051, 24981860]; APOE (HPRD) [PMID 15174051]; APPBP2 (IntAct/BioGRID) [PMID 25416956]; ARAF (BioGRID) [PMID 29777862]; ARG1 (BioGRID) [PMID 24981860]; ARIH2 (BioGRID) [PMID 31253590].
DCD interacts with ARRB2 (IntAct/BioGRID) [PMID 17620599]; ASF1B (IntAct/BioGRID) [PMID 24981860]; ASPH (IntAct/BioGRID) [PMID 32296183]; ATM (HPRD) [PMID 15174051]; BAG3 (BioGRID) [PMID 23824909]; BAZ2A (IntAct/BioGRID) [PMID 24981860]; BBC3 (HPRD) [PMID 15174051]; BIRC3 (BioGRID) [PMID 30948266]; BRF1 (BioGRID) [PMID 30413534]; BTF3 (BioGRID) [PMID 33644029]; BTRC (BioGRID) [PMID 36199071]; CABLES1 (HPRD) [PMID 15174051]; CALCOCO2 (BioGRID) [PMID 30309841]; CAMTA1 (HPRD) [PMID 15174051]; CBX7 (IntAct/BioGRID) [PMID 24981860]; CCAT1 (BioGRID) [PMID 34431227]; CCNF (BioGRID) [PMID 36114006]; CCP110 (IntAct) [PMID 35709258]; CD2BP2 (IntAct/BioGRID) [PMID 17353931]; CD81 (IntAct) [PMID 26212323]; CDC42BPB (IntAct/BioGRID) [PMID 17353931]; CDC45 (HPRD) [PMID 15174051]; CDC73 (BioGRID) [PMID 27462432]; CDCP1 (HPRD) [PMID 15174051]; CDK1 (IntAct/BioGRID) [PMID 29128334].
DCD interacts with CDK2 (BioGRID) [PMID 21319273]; CDK5RAP2 (IntAct) [PMID 35709258]; CEP135 (IntAct) [PMID 35709258]; CEP170 (IntAct) [PMID 35709258]; CEP192 (IntAct) [PMID 35709258]; CEP44 (HPRD) [PMID 15174051]; CEP63 (IntAct) [PMID 35709258]; CFB (HPRD) [PMID 15174051]; CFD (HPRD) [PMID 15174051]; CFH (HPRD) [PMID 15174051]; CFTR (IntAct) [PMID 31324722, 36012204]; CHD3 (BioGRID) [PMID 28977666]; CHD4 (BioGRID) [PMID 28977666]; CHKB (HPRD) [PMID 15174051]; CIAO1 (BioGRID) [PMID 37689310]; CIC (BioGRID) [PMID 29844126]; CIT (BioGRID) [PMID 31586073]; CLCA2 (HPRD) [PMID 15174051]; CNOT1 (HPRD) [PMID 15174051]; CNTROB (IntAct) [PMID 35709258]; COP1 (BioGRID) [PMID 37689310]; COPS5 (IntAct/BioGRID) [PMID 21145461, 31950832]; COQ2 (IntAct/BioGRID) [PMID 29128334]; COX15 (IntAct/BioGRID) [PMID 29128334]; CRB1 (HPRD) [PMID 15174051].
DCD interacts with CROT (HPRD) [PMID 15174051]; CST3 (HPRD) [PMID 15174051]; CSTA (BioGRID) [PMID 24981860]; CTSL (HPRD) [PMID 15174051]; CUL2 (IntAct/BioGRID) [PMID 21145461]; CUL3 (IntAct/BioGRID) [PMID 21145461]; CUL4B (IntAct/BioGRID) [PMID 21145461]; CYLD (BioGRID) [PMID 27591049]; DCAF10 (BioGRID) [PMID 37689310]; DCAF12 (BioGRID) [PMID 37689310]; DCAF13 (BioGRID) [PMID 37689310]; DCAF7 (BioGRID) [PMID 37689310]; DCAF8 (BioGRID) [PMID 37689310]; DCPS (BioGRID) [PMID 29478914]; DDX24 (BioGRID) [PMID 35864588]; DDX39B (BioGRID) [PMID 32989256]; DDX3X (BioGRID) [PMID 34445801]; DERL1 (HPRD) [PMID 15174051]; DET1 (BioGRID) [PMID 37689310]; DGKG (HPRD) [PMID 15174051]; DICER1 (HPRD) [PMID 15174051]; DLD (IntAct/BioGRID) [PMID 29128334]; DMD (HPRD) [PMID 15174051]; DNM1L (IntAct/BioGRID) [PMID 29128334]; DSG1 (BioGRID) [PMID 24981860].
DCD interacts with EFTUD2 (BioGRID) [PMID 28515276]; EIF2B1 (IntAct/BioGRID) [PMID 17353931]; EP300 (BioGRID) [PMID 33742100]; ESR2 (IntAct) [PMID 25604459]; EYA2 (BioGRID) [PMID 27432908]; EZH2 (BioGRID) [PMID 36517590]; F2 (HPRD) [PMID 15174051]; F7 (HPRD) [PMID 15174051]; FABP5 (BioGRID) [PMID 24981860]; FAM107A (IntAct/BioGRID) [PMID 17353931]; FANCD2 (BioGRID) [PMID 31180492]; FANCM (IntAct/BioGRID) [PMID 24981860]; FGA (HPRD) [PMID 15174051]; FHIP1B (IntAct) [PMID 34882091]; FHIP2A (IntAct) [PMID 34882091]; FHIP2B (IntAct) [PMID 34882091]; FN1 (HPRD) [PMID 15174051]; FOLR1 (BioGRID) [PMID 34185411]; FRMD6 (IntAct/BioGRID) [PMID 24981860]; G3BP1 (BioGRID) [PMID 26777405]; GABARAPL1 (IntAct) [PMID 20562859]; GABBR1 (HPRD) [PMID 15174051]; GARIN5B (HPRD) [PMID 15174051]; GCN1 (HPRD) [PMID 15174051]; GFAP (HPRD) [PMID 15174051].
DCD interacts with GJC2 (HPRD) [PMID 15174051]; GNB2 (BioGRID) [PMID 37689310]; GRAP2 (HPRD) [PMID 15174051]; GSN (HPRD) [PMID 15174051]; HDAC2 (BioGRID) [PMID 30737378]; HDLBP (BioGRID) [PMID 36244648]; HIRA (BioGRID) [PMID 27217568]; HNRNPA1 (BioGRID) [PMID 25324306]; HOOK2 (IntAct) [PMID 34882091]; HP (HPRD) [PMID 15174051]; HPX (HPRD) [PMID 15174051]; HSF1 (BioGRID) [PMID 36339263]; HSP90AA1 (BioGRID) [PMID 31273033]; HSPA8 (BioGRID) [PMID 32687490]; HULC (BioGRID) [PMID 32572027]; IFIT1 (IntAct/BioGRID) [PMID 21642987]; IGDCC4 (HPRD) [PMID 15174051]; IGHG1 (HPRD) [PMID 15174051]; IGKC (HPRD) [PMID 15174051]; IGLC1 (BioGRID) [PMID 24981860]; IKZF1 (BioGRID) [PMID 35583604]; IKZF3 (BioGRID) [PMID 35583604]; IL24 (IntAct/BioGRID) [PMID 21988832]; ILK (IntAct) [PMID 17353931]; INPP5K (IntAct) [PMID 17353931].
DCD interacts with IQCB1 (IntAct/BioGRID) [PMID 21565611]; ITGA2 (HPRD) [PMID 15174051]; ITGB5 (HPRD) [PMID 15174051]; ITIH1 (HPRD) [PMID 15174051]; JARID2 (HPRD) [PMID 15174051]; KCNJ2 (BioGRID) [PMID 29549164]; KCNMA1 (HPRD) [PMID 15174051]; KDM4A (IntAct/BioGRID) [PMID 24981860]; KIF23 (BioGRID) [PMID 31586073]; KLK3 (HPRD) [PMID 15174051]; KPRP (BioGRID) [PMID 24981860]; KRT1 (HPRD) [PMID 15174051]; KRT10 (HPRD) [PMID 15174051]; KRT13 (HPRD) [PMID 15174051]; KRT14 (HPRD) [PMID 15174051]; KRT16 (HPRD) [PMID 15174051]; KRT17 (BioGRID) [PMID 29859926]; KRT5 (HPRD) [PMID 15174051]; KRT6A (HPRD) [PMID 15174051]; KRT6B (HPRD) [PMID 15174051]; KRT9 (HPRD) [PMID 15174051]; LAMP1 (BioGRID) [PMID 35271311]; LARP7 (BioGRID) [PMID 26725010, 29845934]; LAT (HPRD) [PMID 15174051]; LDB3 (HPRD) [PMID 15174051].
DCD interacts with LIN28A (IntAct/BioGRID) [PMID 24981860]; LRRC31 (BioGRID) [PMID 33005030]; LRRK2 (IntAct) [PMID 31046837]; MAGEA3 (BioGRID) [PMID 31267705]; MAPK6 (BioGRID) [PMID 26972000]; MAPT (IntAct) [PMID 35063084]; MARCHF2 (BioGRID) [PMID 32614325]; MBD5 (BioGRID) [PMID 36180891]; MBD6 (BioGRID) [PMID 36180891]; MCM2 (BioGRID) [PMID 25963833]; MCM5 (BioGRID) [PMID 25963833]; MDM2 (IntAct/BioGRID) [PMID 17373842]; MED26 (IntAct) [PMID 15175163]; MED9 (IntAct) [PMID 15175163]; METTL14 (IntAct/BioGRID) [PMID 29507755]; METTL3 (IntAct/BioGRID) [PMID 29507755]; MIA2 (HPRD) [PMID 15174051]; MICALL2 (BioGRID) [PMID 36307841]; MYC (BioGRID) [PMID 29467282, 35013218, 36424410]; MYCN (BioGRID) [PMID 35013218]; MYL4 (HPRD) [PMID 15174051]; NCBP2 (IntAct) [PMID 32960270]; NCOA3 (HPRD) [PMID 15174051]; NEDD4L (IntAct/BioGRID) [PMID 24981860]; NLRC4 (HPRD) [PMID 15174051].
DCD interacts with NLRP7 (BioGRID) [PMID 33838681]; NPHS1 (HPRD) [PMID 15174051]; NR3C1 (BioGRID) [PMID 35124280]; NTRK1 (BioGRID) [PMID 25921289]; OBSL1 (HPRD) [PMID 15174051]; ODF2 (IntAct) [PMID 35709258]; OR2T6 (HPRD) [PMID 15174051]; OR3A2 (HPRD) [PMID 15174051]; OR8D2 (HPRD) [PMID 15174051]; OVOL2 (BioGRID) [PMID 35896951]; PALB2 (HPRD) [PMID 15174051]; PAN2 (BioGRID) [PMID 23398456]; PARP8 (IntAct/BioGRID) [PMID 24981860]; PCDH1 (HPRD) [PMID 15174051]; PCED1B (HPRD) [PMID 15174051]; PDE4B (HPRD) [PMID 15174051]; PDZRN4 (HPRD) [PMID 15174051]; PEG3 (HPRD) [PMID 15174051]; PF4V1 (HPRD) [PMID 15174051]; PHGDH (BioGRID) [PMID 36147463]; PINK1 (BioGRID) [PMID 31300519]; PIWIL4 (IntAct/BioGRID) [PMID 24981860]; PLA2G4F (HPRD) [PMID 15174051]; PLAG1 (HPRD) [PMID 15174051]; PLEKHA4 (BioGRID) [PMID 31091453].
DCD interacts with PMAIP1 (BioGRID) [PMID 32913203]; POC5 (IntAct) [PMID 35709258]; POU6F2 (HPRD) [PMID 15174051]; PPBP (HPRD) [PMID 15174051]; PPP2R2B (IntAct) [PMID 19156129]; PRDM14 (BioGRID) [PMID 29178343]; PRG4 (HPRD) [PMID 15174051]; PRKN (BioGRID) [PMID 32929329, 35256949]; PRMT1 (BioGRID) [PMID 34728620]; PRMT3 (IntAct/BioGRID) [PMID 24981860]; PRPF8 (BioGRID) [PMID 28515276]; PRSS3 (HPRD) [PMID 15174051]; PSMD14 (BioGRID) [PMID 30745168]; QTRT2 (HPRD) [PMID 15174051]; RAD51 (IntAct/BioGRID) [PMID 24981860]; RAD51D (IntAct/BioGRID) [PMID 17353931]; RAF1 (BioGRID) [PMID 36244648]; RANBP2 (HPRD) [PMID 15174051]; RANBP3 (HPRD) [PMID 15174051]; RBBP4 (BioGRID) [PMID 37689310]; RBBP7 (BioGRID) [PMID 37689310]; RC3H1 (BioGRID) [PMID 26170170]; RELA (BioGRID) [PMID 25331947]; RESF1 (HPRD) [PMID 15174051]; RIN3 (IntAct/BioGRID) [PMID 32552912].
DCD interacts with RLF (HPRD) [PMID 15174051]; RNF123 (BioGRID) [PMID 29676528]; RNF31 (BioGRID) [PMID 27545878]; RNF38 (BioGRID) [PMID 30836988]; RNF4 (BioGRID) [PMID 29180619]; RNF8 (BioGRID) [PMID 35831895]; RNLS (IntAct) [PMID 30456273]; RYR2 (HPRD) [PMID 15174051]; SACS (HPRD) [PMID 15174051]; SAMD12 (BioGRID) [PMID 31406141]; SCAF1 (HPRD) [PMID 15174051]; SCN5A (HPRD) [PMID 15174051]; SEC61B (HPRD) [PMID 15174051]; SEMA6C (HPRD) [PMID 15174051]; SENP2 (BioGRID) [PMID 29969578]; SERPINB12 (BioGRID) [PMID 24981860]; SERPING1 (HPRD) [PMID 15174051]; SETD7 (IntAct/BioGRID) [PMID 24981860]; SETX (HPRD) [PMID 15174051]; SFMBT2 (IntAct/BioGRID) [PMID 24981860]; SGO2 (HPRD) [PMID 15174051]; SH3BP5 (HPRD) [PMID 15174051]; SLA2 (HPRD) [PMID 15174051]; SLC1A5 (HPRD) [PMID 15174051]; SLC25A13 (HPRD) [PMID 15174051].
DCD interacts with SLC9A8 (HPRD) [PMID 15174051]; SLX4 (BioGRID) [PMID 32398829]; SMYD5 (IntAct/BioGRID) [PMID 24981860]; SOAT1 (IntAct/BioGRID) [PMID 29128334]; SORBS3 (HPRD) [PMID 15174051]; SPAST (HPRD) [PMID 15174051]; SPATA31A7 (HPRD) [PMID 15174051]; SPDL1 (BioGRID) [PMID 30258100]; SPOP (BioGRID) [PMID 32905556]; ST13 (HPRD) [PMID 15174051]; STAG1 (BioGRID) [PMID 31010829]; STAG2 (IntAct/BioGRID) [PMID 24981860]; STIP1 (BioGRID) [PMID 33239621]; SUMO2 (BioGRID) [PMID 19394292]; TARDBP (BioGRID) [PMID 20020773]; TET2 (BioGRID) [PMID 29735542]; THRAP3 (HPRD) [PMID 15174051]; TIAM1 (HPRD) [PMID 15174051]; TLN2 (HPRD) [PMID 15174051]; TMEM115 (HPRD) [PMID 15174051]; TNF (BioGRID) [PMID 27545878]; TNFRSF14 (IntAct) [PMID 17353931]; TNIP2 (BioGRID) [PMID 27609421]; TOR1AIP2 (BioGRID) [PMID 37689310]; TP53 (BioGRID) [PMID 32807901].
DCD interacts with TRAPPC11 (HPRD) [PMID 15174051]; TRIM14 (BioGRID) [PMID 29053956]; TRIM37 (BioGRID) [PMID 32908313, 33194618]; TRIM67 (BioGRID) [PMID 36215168]; TRPC4AP (BioGRID) [PMID 37689310]; TSC22D1 (IntAct/HPRD) [PMID 15174051, 34681573]; TTN (HPRD) [PMID 15174051]; TTPAL (HPRD) [PMID 15174051]; TTR (HPRD) [PMID 15174051]; TUBA1B (BioGRID) [PMID 24981860]; TXNIP (BioGRID) [PMID 31669268]; UBASH3B (BioGRID) [PMID 19380743]; UBC (BioGRID) [PMID 16196087]; UCHL1 (BioGRID) [PMID 32120844]; UFL1 (BioGRID) [PMID 32807901]; USP11 (BioGRID) [PMID 36490346]; USP15 (BioGRID) [PMID 31952546]; USP7 (BioGRID) [PMID 36243803]; UTY (IntAct/BioGRID) [PMID 24981860]; UVSSA (BioGRID) [PMID 32355176]; VDAC1 (IntAct/BioGRID) [PMID 17353931, 29128334]; WAPL (BioGRID) [PMID 31010829]; WDR5B (BioGRID) [PMID 37689310]; WDR82 (BioGRID) [PMID 37689310]; WRAP73 (IntAct/BioGRID) [PMID 24981860].
DCD interacts with WTAP (IntAct/BioGRID) [PMID 29507755]; WWOX (IntAct/BioGRID) [PMID 24981860]; YWHAZ (IntAct) [PMID 17353931]; ZBTB18 (IntAct/BioGRID) [PMID 36414381]; ZC3H18 (BioGRID) [PMID 29298432]; ZNF232 (HPRD) [PMID 15174051]; ZNF292 (HPRD) [PMID 15174051]; ZNF598 (BioGRID) [PMID 28685749]; ZNRD2 (IntAct) [PMID 17353931]; ZRANB1 (BioGRID) [PMID 35944360]; ZUP1 (BioGRID) [PMID 29563501].